Organism: Homo sapiens
Source: GenCC gene-disease validity submissions

Genes (1):
- PEX5 (peroxisomal biogenesis factor 5): moderate (autosomal recessive, Ambry Genetics); strong (autosomal recessive, Labcorp Genetics (formerly Invitae)) PMID:7719337 PMID:11583975; definitive (autosomal recessive, G2P) PMID:7719337

Disease: peroxisome biogenesis disorder 2A (Zellweger)
Identifier: MONDO:0008954
